Organism: Drosophila melanogaster
Source: Alliance of Genome Resources disease annotations
Evidence codes: IEA electronic annotation

Associated genes (18):
- Alr (Augmenter of liver regeneration): implicated via orthology, IEA based on ERV1 (Sce)
- arr (arrow): implicated via orthology, IEA based on LRP5 (Hsa), Lrp5 (Rno)
- BicC (Bicaudal C): implicated via orthology, IEA based on Bicc1 (Mmu), bicc2 (Dre)
- cher (cheerio): implicated via orthology, IEA based on flncb (Dre)
- dtr (defective transmitter release): implicated via orthology, IEA based on dnaaf1 (Dre)
- if (inflated): marker via orthology, IEA based on ITGA8 (Hsa)
- kay (kayak): marker via orthology, IEA based on FOS (Hsa)
- mgl (Megalin): marker via orthology, IEA based on Lrp2 (Rno)
- mTor (mechanistic Target of rapamycin): implicated via orthology, IEA based on MTOR (Hsa)
- Myc (Myc): implicated via orthology, IEA based on Myc (Mmu)
- nompB (no mechanoreceptor potential B): implicated via orthology, IEA based on osm-5 (Cel)
- Pkd2: implicated, CEA (P{Pkd2<D627V.t1kb>}unspecified) PMID:26924047; CEA (Pkd2<1>) PMID:26924047 | implicated via orthology, IEA based on PKD2 (Hsa), Pkd2 (Mmu), pkd-2 (Cel), pkd2 (Dre); IEA based on PKD2 (Hsa)
- Ptx1 (Ptx1): marker via orthology, IEA based on Pitx2 (Rno)
- rempA (reduced mechanoreceptor potential A): implicated via orthology, IEA based on IFT140 (Hsa)
- S6k (Ribosomal protein S6 kinase): marker via orthology, IEA based on Rps6kb1 (Rno)
- Spn27A (Serpin 27A): marker via orthology, IEA based on SERPING1 (Hsa)
- Stat92E (Signal-transducer and activator of transcription protein at 92E): marker via orthology, IEA based on STAT6 (Hsa)
- wts (warts): implicated via orthology, IEA based on lats1 (Dre)

Further genes annotated to more specific terms (4):
- wol (wollknaeuel)
- shv (shriveled)
- niki (nimA-like kinase)
- GCS2alpha (Glucosidase 2 alpha subunit)

Disease: autosomal dominant polycystic kidney disease
A polycystic kidney disease characterized by the presence of multiple cysts located in the kidney resulting from ciliopathy that disrupts the function of primary cilium, inherited in an autosomal dominant fashion.
Identifier: DOID:898
Synonyms: ADPKD; adult polycystic kidney disease; congenital biliary ectasias
Parent terms: is a autosomal dominant disease; is a polycystic kidney disease
Child terms with annotated genes: polycystic kidney disease 8 (1); polycystic kidney disease 6 (1); polycystic kidney disease 7 (1); polycystic kidney disease 1 (1); polycystic kidney disease 2 (1); polycystic kidney disease 3 (1)
